Disease: inflammatory myofibroblastic tumor
Species: Danio rerio
Database: Alliance of Genome Resources disease annotations
Description: A mesenchymal cell neoplasm that has material basis in myofibroblastic cells admixed with inflammatory cells.
Identifier: DOID:0050905
Synonyms: myofibroblastic tumor
Parent terms: is a mesenchymal cell neoplasm
Evidence codes: IEA electronic annotation

Associated genes (1):
- ranbp2 (RAN binding protein 2): implicated via orthology, IEA based on RANBP2 (Hsa)
